Organism: Homo sapiens
Source: Gene Ontology annotations
Aspect: biological process
Evidence codes: EXP inferred from experiment; IBA biological aspect of ancestor; IDA direct assay; IEA electronic annotation; IMP mutant phenotype

Genes annotated directly (10):
- ATXN1 (ataxin 1): involved in, IDA PMID:15615787
- CDKN1B (cyclin dependent kinase inhibitor 1B): involved in, IMP PMID:12529437
- NEMF: involved in, IMP PMID:16103875
- RITA1 (RBPJ interacting and tubulin associated 1): involved in, IDA PMID:21102556; IEA; IBA
- MALT1 (MALT1 paracaspase): involved in, IDA PMID:16123224
- RANGAP1 (Ran GTPase activating protein 1): involved in, EXP PMID:27160050; IBA; IEA
- UBE2I (ubiquitin conjugating enzyme E2 I): involved in, EXP PMID:27160050
- RANBP2 (RAN binding protein 2): involved in, EXP PMID:27160050; IBA
- LSG1: involved in, IDA PMID:16209721; IEA
- HNRNPA1: involved in, IDA PMID:8521471

Genes annotated directly: involved in, IBA (7):
RANBP1, RGPD1, RGPD2, RGPD3, RGPD4, RGPD5, RGPD8

Genes annotated directly: involved in, IEA (6):
EIF4E EIF4ENIF1 IPO13 LZTS2 TNPO3 TPR

Complexes and other annotated entities (1):
- E3 ligase (RANBP2) complex: involved in, EXP PMID:27160050

Further genes annotated to more specific terms (115):
- ANKLE1 (ankyrin repeat and LEM domain containing 1)
- GLE1
- SFN (stratifin)
- THOC1 (THO complex subunit 1)
- DESI1 (desumoylating isopeptidase 1)
- CASC3 (CASC3 exon junction complex subunit)
- HNRNPA2B1
- SEM1 (SEM1 26S proteasome subunit)
- SMG1 (SMG1 nonsense mediated mRNA decay associated PI3K related kinase)
- NXF3
- ALYREF
- POM121 (POM121 transmembrane nucleoporin)
- RAN (RAN, member RAS oncogene family)
- UPF1 (UPF1 RNA helicase and ATPase)
- RAE1
- UPF2 (UPF2 regulator of nonsense mediated mRNA decay)
- POM121L2 (POM121 transmembrane nucleoporin like 2)
- SSB (small RNA binding exonuclease protection factor La)
- NPAP1
- XPO7 (exportin 7)
- THOC6 (THO complex subunit 6)
- WASHC4 (WASH complex subunit 4)
- NMD3
- STRADB (STE20 related adaptor beta)
- SDAD1 (SDA1 domain containing 1)
- STRADA (STE20 related adaptor alpha)
- MAGOH (mago homolog, exon junction complex subunit)
- CCHCR1 (coiled-coil alpha-helical rod protein 1)
- POLDIP3 (DNA polymerase delta interacting protein 3)
- NOP9 (NOP9 nucleolar protein)
- CSE1L (chromosome segregation 1 like)
- LTV1 (LTV1 ribosome biogenesis factor)
- SMURF1 (SMAD specific E3 ubiquitin protein ligase 1)
- CHTOP (chromatin target of PRMT1)
- NUP88 (nucleoporin 88)
- ZC3H11C (zinc finger CCCH-type containing 11C)
- THOC5 (THO complex subunit 5)
- MCM3AP (minichromosome maintenance complex component 3 associated protein)
- THOC3 (THO complex subunit 3)
- NUP160 (nucleoporin 160)
- FMR1 (fragile X messenger ribonucleoprotein 1)
- EIF4A3 (eukaryotic translation initiation factor 4A3)
- NUP93 (nucleoporin 93)
- NCBP2
- RANBP3 (RAN binding protein 3)
- NUP133 (nucleoporin 133)
- NXT1
- NPM1 (nucleophosmin 1)
- NCBP1
- XPO4 (exportin 4)
- NXT2
- YTHDC1 (YTH N6-methyladenosine RNA binding protein C1)
- FYTTD1 (forty-two-three domain containing 1)
- POM121C (POM121 transmembrane nucleoporin C)
- SMG5 (SMG5 nonsense mediated mRNA decay factor)
- TGFB1 (transforming growth factor beta 1)
- PKD1 (polycystin 1, transient receptor potential channel interacting)
- LUZP4 (leucine zipper protein 4)
- EGR2 (early growth response 2)
- NUP98 (nucleoporin 98 and 96 precursor)
- DDX19B (DEAD-box helicase 19B)
- NUP107 (nucleoporin 107)
- DDX19A (DEAD-box helicase 19A)
- SRSF3 (serine and arginine rich splicing factor 3)
- AGFG1 (ArfGAP with FG repeats 1)
- SMG7 (SMG7 nonsense mediated mRNA decay factor)
- RBM15B (RNA binding motif protein 15B)
- ZC3H11D (zinc finger CCCH-type containing 11D)
- XPO5 (exportin 5)
- ERH (ERH mRNA splicing and mitosis factor)
- ZC3H11A (zinc finger CCCH-type containing 11A)
- PHAX
- XPO1 (exportin 1)
- RANBP17 (RAN binding protein 17)
- NXF1
- NXF2
- RANBP3L (RAN binding protein 3 like)
- NUP214 (nucleoporin 214)
- NUTF2
- NUP155 (nucleoporin 155)
- SMG6 (SMG6 nonsense mediated mRNA decay factor)
- RBM33 (RNA binding motif protein 33)
- NCBP2L
- RBM8A (RNA binding motif protein 8A)
- RPS15 (ribosomal protein S15)
- CETN3 (centrin 3)
- ERVK-6 (endogenous retrovirus group K member 6, envelope)
- XPO6 (exportin 6)
- BUD23 (BUD23 rRNA methyltransferase and ribosome maturation factor)
- DDX25 (DEAD-box helicase 25)
- EIF6 (eukaryotic translation initiation factor 6)
- IWS1 (interacts with SUPT6H, CTD assembly factor 1)
- THOC2 (THO complex subunit 2)
- NCBP3
- MAGOHB (mago homolog B, exon junction complex subunit)
- NUP62 (nucleoporin 62)
- CHP1 (calcineurin like EF-hand protein 1)
- ENY2
- NUP153 (nucleoporin 153)
- DDX39B (DExD-box helicase 39B)
- XPOT (exportin for tRNA)
- PCID2 (PCI domain containing 2)
- PABPN1
- NUP188 (nucleoporin 188)
- NXF5
- NUP42 (nucleoporin 42)
- POM121B (POM121 transmembrane nucleoporin B (pseudogene))
- ZC3H11B (zinc finger CCCH-type containing 11B)
- ADAR (adenosine deaminase RNA specific)
- THOC7 (THO complex subunit 7)
- NUP85 (nucleoporin 85)
- CALR (calreticulin)
- SARNP (SAP domain containing ribonucleoprotein)
- CETN2 (centrin 2)
- DDX39A (DExD-box helicase 39A)

GO term: nuclear export
The directed movement of substances out of the nucleus.
Identifier: GO:0051168
Synonyms: export from nucleus; nucleus export; substance nuclear export
Parent terms: is a nucleocytoplasmic transport
Child terms with annotated genes: ribosomal subunit export from nucleus (13); RNA export from nucleus (87); protein export from nucleus (28); nuclear envelope budding (1)
